# GOBP_CELLULAR_RESPONSE_TO_ANTIBIOTIC

Organism: Mus musculus
Source: MSigDB 2026.2.Mm, GO biological process

cellular response to antibiotic

Members (16):
Actr3, Cdkn1b, Crip1, Ezh2, Hdac2, Hdac8, Mdm2, Mef2c, Mir208b, Pla2g4a, Pla2g4f, Rpl23, Scn3a, Slc9a1, Star, Trp53

Exact source: GO:0071236
